atrioventricular septal defect
Rattus norvegicus, Rat Genome Database disease ontology annotations

A congenital heart septal defect characterized by an abnormal or inadequate fusion of the superior and inferior endocardial cushions with the mid portion of the atrial septum and the muscular portion of the ventricular septum, thus allowing extra blood to circulate the lungs.

Identifier: DOID:0050651
Synonyms: Atrioventricular Canal Defect; AVCD; AVC defect; AVSD; ECD; endocardial cushion defect
Parent terms: is a ventricular septal defect; is a atrial heart septal defect
Child terms with annotated genes: atrioventricular septal defect 4 (1); atrioventricular septal defect 5 (1); Partial Atrioventricular Septal Defect, with Heterotaxy Syndrome (1); Atrioventricular Septal Defect and Common Atrioventricular Junction (1); Atrioventricular Septal Defect 3 (1); Atrioventricular Septal Defect 2 (1)
Evidence codes: ISO sequence orthology; ISS sequence or structural similarity

Genes annotated directly (23):
- Cul7 (cullin 7): ISO from ClinVar PMID:25741868
- Cep120 (centrosomal protein 120): ISO from ClinVar PMID:25251415
- Foxf1 (forkhead box F1): ISO from ClinVar PMID:25741868
- Ap4m1 (adaptor related protein complex 4 subunit mu 1): ISO from ClinVar PMID:24700674
- Ptpn11 (protein tyrosine phosphatase, non-receptor type 11): ISO from ClinVar PMID:11704759
- Sox5 (SRY-box transcription factor 5): ISO from ClinVar PMID:25741868
- Nkx2-5 (NK2 homeobox 5): ISO from ClinVar
- Nr1d2 (nuclear receptor subfamily 1, group D, member 2): ISO from ClinVar; ISS from MouseDO
- Puf60 (poly-U binding splicing factor 60): ISO from ClinVar PMID:18059478
- Tbx5 (T-box transcription factor 5): ISO from ClinVar PMID:25741868
- Bmp5 (bone morphogenetic protein 5): ISO from ClinVar PMID:25741868
- Ehmt1 (euchromatic histone lysine methyltransferase 1): ISO from ClinVar PMID:25741868
- Gja1 (gap junction protein, alpha 1): ISO from ClinVar PMID:12457340
- Gata4 (GATA binding protein 4): ISO from CTD
- Chd7 (chromodomain helicase DNA binding protein 7): ISO from ClinVar PMID:25741868
- Smarcal1 (SNF2 related chromatin remodeling annealing helicase 1): ISO from ClinVar PMID:11799392
- Shh (sonic hedgehog signaling molecule): ISO PMID:19538633
- Setd5 (SET domain containing 5): ISO from ClinVar PMID:25741868
- Ccn1 (cellular communication network factor 1): ISO PMID:17023674; ISS from MouseDO
- Tspear (thrombospondin-type laminin G domain and EAR repeats): ISO from ClinVar PMID:24033266
- Eln (elastin): ISO from ClinVar PMID:28492532
- Hdac8 (histone deacetylase 8): ISO from ClinVar PMID:20301283
- Gata6 (GATA binding protein 6): ISO from CTD

Genes annotated directly: ISS from MouseDO (5):
Ift172, Glyr1, Mks1, Bmp4, Dnah11

Further genes annotated to more specific terms (1):
Creld1
